microRNA set: Snai2
Species: Mus musculus
Database: miEAA, TransmiR Transcription factors precursor

microRNAs (19):
- mmu-mir-758
- mmu-mir-12193
- mmu-mir-411
- mmu-mir-6236
- mmu-mir-380
- mmu-mir-7015
- mmu-mir-5620
- mmu-mir-323
- mmu-mir-203
- mmu-mir-299a
- mmu-mir-3077
- mmu-mir-1197
- mmu-mir-3074-2
- mmu-mir-329
- mmu-mir-379
- mmu-mir-7082
- mmu-mir-7079
- mmu-mir-193b
- mmu-mir-3088
